Organism: Xenopus tropicalis
Source: Alliance of Genome Resources disease annotations
Evidence codes: IEA electronic annotation

Associated genes (1):
- nipbl (NIPBL, cohesin loading factor): implicated via orthology, IEA based on NIPBL (Hsa), Nipbl (Mmu)

Disease: Cornelia de Lange syndrome 1
A Cornelia de Lange syndrome characterized by facial dysmorphism, including low anterior hairline, arched eyebrows, synophrys, anteverted nares, maxillary prognathism, long philtrum, thin lips, and 'carp' mouth, in association with prenatal and postnatal growth retardation, impaired intellectual development, and, in many cases, upper limb anomalies that has material basis in heterozygous mutation in the NIPBL gene, which encodes a component of the cohesin complex, on chromosome 5p13.
Identifier: DOID:0080505
Synonyms: CDLS1
Parent terms: is a autosomal dominant disease; is a Cornelia de Lange syndrome
